Organism: Homo sapiens
Source: Alliance of Genome Resources disease annotations
Evidence codes: IAGP association of genotype and phenotype

Associated genes (1):
- TPRKB (TP53RK binding protein): implicated, IAGP

Disease: Galloway-Mowat syndrome 5
A Galloway-Mowat syndrome that has material basis in homozygous mutation in the TPRKB gene on chromosome 2p13.
Identifier: DOID:0080247
Synonyms: GAMOS5; TPRKB-RELATED DISORDER
Parent terms: is a Galloway-Mowat syndrome
